# inclusion body myopathy and brain white matter abnormalities

Organism: Homo sapiens
Source: Alliance of Genome Resources disease annotations
Evidence codes: IAGP association of genotype and phenotype

An inclusion body myopathy with Paget disease of bone and frontotemporal dementia that is characterized by proximal limb girdle muscle weakness affecting the lower and upper limbs and resulting in gait difficulties and scapular winging and that has material basis in heterozygous mutation in the ANXA11 gene on chromosome 10q22.

Associated genes (1):
- ANXA11 (annexin A11): implicated, IAGP

Identifier: DOID:0081121
Synonyms: IBMWMA; MSP6; multisystem proteinopathy 6
Parent terms: is a autosomal dominant disease; is a inclusion body myopathy with Paget disease of bone and frontotemporal dementia; is a Leukoencephalopathies
